Ganglioneuroma
Homo sapiens, Enrichr library GeDiPNet 2023

Set type: genes associated with a disease
Resource: http://gedipnet.bicnirrh.res.in/

Genes (9):
ASCL1, BDNF, EDN3, GDNF, KIF1B, MYO1H, PHOX2B, RET, SDHC
